GO term: microtubule organizing center organization
Species: Canis lupus familiaris
Database: Gene Ontology annotations
Description: A process that is carried out at the cellular level which results in the assembly, arrangement of constituent parts, or disassembly of a microtubule organizing center, a structure from which microtubules grow.
Identifier: GO:0031023
Synonyms: microtubule organising center organisation
Parent terms: is a microtubule-based process; is a cellular component organization; part of microtubule cytoskeleton organization
Child terms with annotated genes: centrosome cycle (67); ciliary basal body organization (4); centriole assembly (29)
Aspect: biological process
Evidence codes: IBA biological aspect of ancestor; IEA electronic annotation; IMP mutant phenotype

Genes annotated directly (6):
- CDK5RAP2 (CDK5 regulatory subunit associated protein 2): involved in, IEA
- HAUS2 (HAUS augmin like complex subunit 2): involved in, IEA
- HAUS7 (HAUS augmin like complex subunit 7): involved in, IBA; IEA
- PATJ (PATJ crumbs cell polarity complex component): involved in, IMP PMID:17235357
- SDCCAG8 (SHH signaling and ciliogenesis regulator SDCCAG8): involved in, IBA; IEA
- STIL (STIL centriolar assembly protein): involved in, IBA; IEA

Further genes annotated to more specific terms (68):
CHD3 CEP152 CETN4 DZIP1 PARD6G FOXJ1 UVRAG SAC3D1 CCDC57 SEH1L WDR90 NEK2 CNTROB HAUS8 CEP135 DCTN1 AURKA NIN A0A8I3NMZ8 CEP72 KIAA1614 CPAP PLK1 POC5 HEPACAM2
NDE1 XRCC2 CETN2 PDE4DIP DEUP1 C2CD3 BRSK1 CCDC61 HAUS1 CEP44 WDR62 ITGB1BP2 KIAA0753 PLK4 SSX2IP CDK2 PARD6B PCLAF UXT CEP85 HAUS5 RTTN CNTLN CEP250 SGO1
CEP68 PARD6A NUP62 CEP63 PCM1 CETN1 CCDC102B A0A8I3P4P5 NDEL1 SASS6 CROCC RBM14 LOC475831 HAUS6 CCP110 CEP295 CKAP5 CTNNB1
